Cell type: Megakaryocyte, Bone marrow
Species: Mus musculus
Database: CellMarker 2.0
Cell Ontology: CL:0000556
Papers: Induction of megakaryocytopoiesis and thrombocytopoiesis by JTZ-132, a novel small molecule with thrombopoietin mimetic activities. Blood 2004 (PMID 15001470) | Transcriptional Heterogeneity and Lineage Commitment in Myeloid Progenitors. Cell 2015 (PMID 26627738) | Population snapshots predict early haematopoietic and erythroid hierarchies. Nature 2018 (PMID 29466336) | Single-cell characterization of haematopoietic progenitors and their trajectories in homeostasis and perturbed haematopoiesis. Nature cell biology 2018 (PMID 29915358) | Megakaryocyte emperipolesis mediates membrane transfer from intracytoplasmic neutrophils to platelets. eLife 2019 (PMID 31042146) | Mapping Distinct Bone Marrow Niche Populations and Their Differentiation Paths. Cell reports 2019 (PMID 31291568) | TNF-α-driven inflammation and mitochondrial dysfunction define the platelet hyperreactivity of aging. Blood 2019 (PMID 31311815) | m 6 A RNA Methylation Maintains Hematopoietic Stem Cell Identity and Symmetric Commitment. Cell reports 2019 (PMID 31412241)
Tissue: Bone marrow
Condition: normal

Marker genes (24):
- Itga2b (integrin alpha 2b): experiment (PMID 31311815)
- Mpl (Mpl proto-oncogene, thrombopoietin receptor): experiment (PMID 31311815)
- Kit (Kit proto-oncogene receptor tyrosine kinase): experiment (PMID 31311815)
- Fli1 (Fli1 proto-oncogene, ETS transcription factor): single-cell sequencing (PMID 26627738)
- Mef2c (myocyte enhancer factor 2C): single-cell sequencing (PMID 26627738, 29466336)
- Gp6 (glycoprotein 6 platelet): experiment (PMID 32295424)
- Plek (pleckstrin): experiment (PMID 31291568)
- Stat3 (signal transducer and activator of transcription 3): single-cell sequencing (PMID 26627738)
- Cited2 (Cbp/p300-interacting transactivator, with Glu/Asp-rich carboxy-terminal domain, 2): single-cell sequencing (PMID 26627738)
- Foxp1 (forkhead box P1): single-cell sequencing (PMID 26627738)
- Vwf (Von Willebrand factor): experiment (PMID 32295424)
- Zfpm1 (zinc finger protein, multitype 1): single-cell sequencing (PMID 26627738)
- Etv6 (ets variant 6): single-cell sequencing (PMID 26627738)
- Selp (selectin, platelet): experiment (PMID 32295424)
- Pbx1 (pre B cell leukemia homeobox 1): single-cell sequencing (PMID 26627738, 29466336)
- Itgb3 (integrin beta 3): reported as CD61; experiment (PMID 15001470, 31311815, 34115843)
- Gp1ba (glycoprotein 1b, alpha polypeptide): experiment (PMID 32295424)
- Gata1 (GATA binding protein 1): experiment (PMID 32295424)
- MGK: experiment (PMID 31412241)
- Pf4 (platelet factor 4): experiment (PMID 32295424)
- Cd34 (CD34 antigen): experiment (PMID 31311815)
- Gata2 (GATA binding protein 2): single-cell sequencing (PMID 26627738)
- Gp9 (glycoprotein 9 platelet): experiment (PMID 34115843)
- Meis1 (Meis homeobox 1): single-cell sequencing (PMID 26627738)
